# glutamate-gated calcium ion channel activity

Organism: Mus musculus
Source: Gene Ontology annotations
Aspect: molecular function
Evidence codes: IDA direct assay; IEA electronic annotation; ISO sequence orthology; ISS sequence or structural similarity

Enables the transmembrane transfer of a calcium ion by a channel that opens when glutamate has been bound by the channel complex or one of its constituent parts.

Genes annotated directly (5):
- Gria2 (glutamate receptor, ionotropic, AMPA2 (alpha 2)): enables, ISO
- Grik2 (glutamate receptor, ionotropic, kainate 2 (beta 2)): enables, IDA PMID:20007474; IDA PMID:7681676; ISO; IEA
- Grik3 (glutamate receptor, ionotropic, kainate 3): enables, IDA PMID:20007474; IEA
- Grin2a (glutamate receptor, ionotropic, NMDA2A (epsilon 1)): enables, ISS; IEA; ISO
- Grin2d (glutamate receptor, ionotropic, NMDA2D (epsilon 4)): enables, ISS; IEA; ISO

Genes annotated directly: enables, ISS; ISO (5):
Gria3, Grin1, Grin2b, Gria1, Grik1

Identifier: GO:0022849
Parent terms: is a glutamate-gated receptor activity; is a ligand-gated calcium channel activity
